# histone H3K14ac reader activity

Organism: Aspergillus nidulans FGSC A4
Source: Gene Ontology annotations
Aspect: molecular function
Evidence codes: IEA electronic annotation

A histone reader that recognizes a histone H3 acetylated at lysine 14.

Genes annotated directly (1):
- ANIA_02278 (putative RSC complex subunit (Sth1)): enables, IEA

Identifier: GO:0140015
Parent terms: is a histone H3 reader activity
